pituitary stalk interruption syndrome
Homo sapiens, GenCC gene-disease validity submissions

Identifier: MONDO:0019828

Genes (5):
- CDON (cell adhesion associated, oncogene regulated): supportive (autosomal dominant, Orphanet) PMID:26529631
- HESX1 (HESX homeobox 1): supportive (autosomal dominant, Orphanet) PMID:21270112
- LHX4 (LIM homeobox 4): supportive (autosomal dominant, Orphanet) PMID:21270112
- ROBO1 (roundabout guidance receptor 1): supportive (autosomal dominant, Orphanet) PMID:28402530
- GPR161 (G protein-coupled receptor 161): supportive (autosomal dominant, Orphanet) PMID:25322266; limited (autosomal recessive, PanelApp Australia) PMID:31609649
